PMC10322841-41598 2023 38117 MOESM7 ESM.pdf-8-EPHB2 EPHB2
Homo sapiens, Enrichr library Rummagene kinases

Study: PMC10322841
Set type: gene sets mined from supplementary tables of open-access papers
Resource: https://rummagene.com/

Genes (41):
TENT5B FBLN5 ENTREP1 EPN3 ETV4 ESCO2 F10 EXO1 OTULINL FADD FAM162B FANCD2 FAM110D FEN1 EXOSC4 ESAM FANCG F8 ERH EZH2 PIMREG FABP4 FERMT2 MCRIP2 FGF2
FAM167A SELENOI ERCC6L FANCI ERO1A FAM107A ERG FEZ1 FAM13C FBXL5 FGD5 ALKAL2 SACK1A ESPL1 FAT3 FASTKD1
